# down HS 30min LPS vs ctrl RAW264.7 macrophage (Mouse) [20222745]

Organism: Mus musculus
Source: Enrichr library SILAC Phosphoproteomics
Set type: proteins whose phosphorylation changes after a perturbation
Resource: http://amp.pharm.mssm.edu/lib/keacommandline.jsp

Genes (75):
Ulk3, Cilk1, Cdk5, Prkacb, Stx4a, Nup188, Nup98, KIAA0528, SFRS10, Tnk2, Tlk2, Nuak2, Slc16a1, Tlk1, Prkcd, Map4k1, Map3k11, Pgrmc2, Prkd2, Arfgef2, CDC2, Aak1, Ikbkb, Slc35h1, Melk,
Cdk2, Vps51, Csf1r, Clk2, Lpxn, Aff4, Prkaca, Rps27, Cdk9, Map3k20, Camk2d, Med13l, Ptpn12, Mllt1, Cdc42bpb, Nuf2, Ttk, Prkce, Abl2, Pip5k1b, Cdk12, Bmp2k, Gak, Gys1, Atxn2l,
Ubap2l, Prkd3, Ap2m1, Mob1b, Kif18b, Cdk16, Aff1, Pag1, Tmem94, Nudt5, Clk1, Ralgapa1, Bckdha, Prkch, Map3k1, Rps6ka4, Parvb, Nek2, Rplp2, Azi2, Cdk10, Ptk2b, Incenp, Rbm25, Gfpt1

Study: PMID:20222745
